tubulin-glutamic acid ligase activity
Drosophila melanogaster, Gene Ontology annotations

Catalysis of the posttranslational transfer of one or more glutamate residues to the gamma-carboxyl group(s) of one or more specific glutamate residues on a tubulin molecule.

Identifier: GO:0070740
Synonyms: tubulin glutamylase activity; tubulin-glutamate ligase activity
Parent terms: is a protein-glutamic acid ligase activity
Aspect: molecular function
Evidence codes: IBA biological aspect of ancestor; IDA direct assay; IEA electronic annotation; ISS sequence or structural similarity

Genes annotated directly (4):
- TTLL15 (Tubulin tyrosine ligase-like 15): enables, IEA; ISS PMID:15890843
- TTLL1A (Tubulin tyrosine ligase-like 1A): enables, IBA; IEA
- TTLL1B (Tubulin tyrosine ligase-like 1B): enables, IBA; IEA
- TTLL5 (Tubulin tyrosine ligase-like 5): enables, IDA PMID:29176602; IBA

Genes annotated directly: enables, IEA; IBA (4):
- TTLL4B (Tubulin tyrosine ligase-like 4B)
- TTLL6A (Tubulin tyrosine ligase-like 6A)
- TTLL6B (Tubulin tyrosine ligase-like 6B)
- TTLL4A (Tubulin tyrosine ligase-like 4A)
